# PMC5609400 F3

Organism: Homo sapiens
Source: Enrichr library PFOCR Pathways 2023
Set type: genes read from a pathway figure of a published paper
Resource: https://pfocr.wikipathways.org/

Genes (9):
APC DAAM1 GSK3B LRP5 LRP6 PTCH1 SHH SMO SUFU

Study: PMC5609400
